cytidylyltransferase activity
Rattus norvegicus, Gene Ontology annotations

Catalysis of the transfer of a cytidylyl group to an acceptor.

Identifier: GO:0070567
Parent terms: is a nucleotidyltransferase activity
Child terms with annotated genes: choline-phosphate cytidylyltransferase activity (3); ethanolamine-phosphate cytidylyltransferase activity (1); phosphatidate cytidylyltransferase activity (3); CCA tRNA nucleotidyltransferase activity (2); N-acylneuraminate cytidylyltransferase activity (1); D-ribitol-5-phosphate cytidylyltransferase activity (1); keto-deoxynonulosonic acid (KDN) cytidylyltransferase activity (1); CCACCA tRNA nucleotidyltransferase activity (1)
Aspect: molecular function
Evidence codes: IEA electronic annotation; ISO sequence orthology; ISS sequence or structural similarity

Genes annotated directly (1):
- Crppa (CDP-L-ribitol pyrophosphorylase A): enables, IEA; ISS; ISO

Further genes annotated to more specific terms (10):
- Cds2 (CDP-diacylglycerol synthase 2)
- Tamm41 (TAM41 mitochondrial translocator assembly and maintenance homolog)
- Trnt1 (tRNA nucleotidyl transferase 1)
- Phka1 (phosphorylase kinase regulatory subunit alpha 1)
- Pcyt1b (phosphate cytidylyltransferase 1B, choline)
- Pcyt1a (phosphate cytidylyltransferase 1A, choline)
- Cmas (cytidine monophosphate N-acetylneuraminic acid synthetase)
- Pcyt2 (phosphate cytidylyltransferase 2, ethanolamine)
- LOC100911093 (CCA tRNA nucleotidyltransferase 1, mitochondrial-like)
- Cds1 (CDP-diacylglycerol synthase 1)
